GO term: ribonuclease T2 activity
Species: Macaca mulatta
Database: Gene Ontology annotations
Description: Catalysis of the reaction: a ribonucleotidyl-ribonucleotide-RNA + H2O = a 3'-end 3'-phospho-ribonucleotide-RNA + a 5'-end dephospho-ribonucleoside-RNA + H+. This reaction is a two-stage endonucleolytic cleavage to nucleoside 3'-phosphates and 3'-phosphooligonucleotides with 2',3'-cyclic phosphate intermediates.
Identifier: GO:0033897
Synonyms: acid ribonuclease activity; acid RNase activity; base-non-specific ribonuclease activity; Escherichia coli ribonuclease I' ribonuclease PP2 activity; non-base specific ribonuclease activity; nonbase-specific RNase activity
Parent terms: is a RNA endonuclease activity; is a phosphorus-oxygen lyase activity
Aspect: molecular function
Evidence codes: IEA electronic annotation

Genes annotated directly (1):
- RNASET2 (ribonuclease T2): enables, IEA
